# dyschromatosis universalis hereditaria 1

Organism: Homo sapiens
Source: GenCC gene-disease validity submissions

Genes (1):
- SASH1 (SAM and SH3 domain containing 1): strong (autosomal dominant, Ambry Genetics); strong (autosomal dominant, PanelApp Australia) PMID:23333244 PMID:27885802

Identifier: MONDO:0024524
